# Presenile Dementia

Organism: Homo sapiens
Source: Harmonizome dataset DisGeNET Gene-Disease Associations
Set type: disease
Association: gene-disease associations curated from genetic association studies
Measurement: genetic association by data aggregation from genome-wide association and other genetic association studies

Genes (656):
ACTBL2 NGF PADI4 ACTG2 CCL4L2 HSPB8 F2RL3 ASXL1 MYLK MRGPRX3 G6PD OPN1SW TGFB1 PYCARD TRPM2 TMEM54 F2 CFDP1 MBD5 GDF15 UBR5 SELP SNAP25 SORL1 VLDLR
IDE ACKR3 AHR CHRFAM7A KLHDC2 HSD11B1 ABCB6 PSPH TRPM7 PER1 CHRNB2 PLCG2 CISD2 SCD TYRP1 PLAAT4 UROD TFEB IDH1 PLD1 TYMS STAT1 SLC52A1 SPON1 CBS
BACE2 CYP19A1 IL4 CRH DPP4 TGFB2 NOS3 HAMP GCLC NF1 PSMD2 ATP13A2 CEBPB APOC3 DRD3 SLC17A5 TSC2 NEFL DCTN1 SERPINA3 HGS SRPX HTT IDH2 HLA-C
WNK1 MCF2L ERVW-1 ESR2 PINK1 IKBKB PAWR SMARCA1 FBXW8 CRTAP VEGFA NPY BRCA1 NXF1 CD274 FANCD2 FADD DPYSL2 PIN1 CRYGD EEF1A2 SEC14L2 IL15 PDYN CRP
PDXP ENO1 GDF1 IQCK STAR E2F1 CST3 SNCA NUP214 CD33 REG1A CLDN5 SRSF5 QPCT MARCHF1 NTS EBP VCP GRN ADI1 PRNP CP ABCG1 COMT IL17A
KL HFE AGTR1 WWOX CYFIP2 RIDA CCS CXCL12 PGRMC1 IGFBP3 FHL5 TET2 PSEN2 TOM1L2 ACE2 TP53 ADAM10 EPHX2 PTGS2 AKT1 PRKN RELN EPHA1 MAOA PSG2
HP BPIFA2 TYROBP CTSB APOA1 HMGB1 NRGN GFAP TIMP1 BACH1 WDHD1 STC1 KCNIP3 CNR1 NPS ABCD1 BACE1 SNTA1 CSF2 MMP9 NR1H2 STH ASTN2 WDR45 SLC26A4
AICDA MTHFR COLQ DLG4 DBN1 IL7 FDXR NFATC3 CCL4L1 PZP SQSTM1 WIF1 MPO HSPG2 PLA1A AKR1C4 CHM PTHLH ABCA1 PRDX5 SIRT2 JPH3 WASF1 TLR4 GPX4
PAEP F2RL1 ATR SERPINI1 H6PD ARSA ALK SIT1 SPG11 LPA INS COL4A2 PON1 MDM2 RIN3 ATP2B3 TBCA AGT MCIDAS SLC30A6 MAOB MS4A4A EHMT1 SPTLC1 FASTK
ELF3 HGF POTEM GAPDH LMNA MEF2C ALB CTSD PAFAH1B1 TTR CHD2 OXT FMN2 PSPN LIPG HLA-DRB5 DYRK1A IL13 PPP3CA MSMB CYP46A1 APOE GEMIN4 CCR5 DPP6
SET SLC6A4 SIRT1 SERPINE1 ACHE NHS CHRNA4 CHRM1 LRRK2 CEACAM7 NR1I2 IL6R LAD1 CHCHD10 CACUL1 UGCG BHLHE40 ITM2B TGDS CYP2D6 ACY1 ATPAF2 GLP1R TPP1 HDAC2
RAB3A PSEN1 SLC33A1 SPP1 C19orf12 FUS C9orf72 PGF ATP7B CCL11 CLN6 RCN1 ECE1 SLC2A4 FZD4 ATXN1 PPP2R2B EIF2S1 SERPINA5 CXCR4 NOX4 SNCAIP BRCA2 RPL29 FMR1
DEK REG3A MT-CO2 RUMY1 DHCR24 CHPT1 PPARG INPP5D SAR1B TIGAR CCL21 ATN1 WWC1 PITX3 TFAM UBB SUCLA2 CSF1R MRGPRX1 ALDH2 TF SOD1 MFGE8 DSPP CHAT
COL25A1 ITGB2 MDM4 CIT LEP FN1 CETP IGF2R PPARGC1A CLU A2M TRIM2 ANGPT1 IRS1 CASS4 INPP5K CD38 LPAR3 ABCG4 HSF1 MCOLN1 POLE3 SMPD1 CEACAM3 ADAMTS1
MMP3 SHANK3 DHX40 CDR2 TOMM40 BRD2 GPR39 TREM2 TFPI RAP1GDS1 P2RY11 CEBPZ EPM2A PLP1 RUMY2 NDUFAB1 TARDBP UCHL1 ANXA1 PRKCB PDE9A IL12B POLE FGF23 VSNL1
CPE BIN1 CASP2 SEZ6L2 SORD ST3GAL4 NOTCH3 P4HB FTO IFNG USO1 IGFBP2 OPA1 CAV1 GAPDHS RETN TPO CHCHD2 TNNI3 GYPC STXBP3 MME IL18 PNN ZGLP1
FLNB AMFR CD2AP GLRA2 CLSTN2 SNCB SGCA HMOX1 ADAMTS2 TPI1 RUNX1T1 VWF HARS1 ATP5F1A NBEAL2 IL10 SERPINA1 SLC5A2 IL12A PDC FLT1 PLA2G6 ARC OXER1 ACTG1
CCL3 LRPAP1 ATM ABCB1 ST13 SF3B1 THOP1 PEBP1 IGF2 APOB APOC1 RIGI CHIT1 SPAST MMP2 BCHE UBR4 CD4 GPR151 IGF1R MTOR NAT2 CYTIP PPP1R2C SLC30A4
PRKAR1B EIF4G2 GRIN2B SIGMAR1 ABCA7 MOK NAGLU CXCL10 FOLH1 CD14 EPO ROBO3 CSPG4 COL4A1 LGR6 PARK7 UBE2H MECP2 CIAO3 CGA STK16 TBK1 CUX1 ADIPOQ SERPING1
PFN1 SDS PCDH11X SLC17A7 NOS2 PTK2 ASAH2 LRRC37A FANCB INSR GRK5 APP CSMD1 EIF4G1 ADA IRF6 USE1 SH2B1 PHLPP1 SFTPC NPC2 IGF1 INTS11 AKR1B1 HTR2A
TBP IGFALS FOXO3 DNAJC10 NTRK2 MPZL2 CCL4 AGPS CNMD CHI3L1 CASP1 PYY PTH FNDC5 NOS1 CABIN1 TIMP2 RAPGEF5 S100B SYNJ1 LY6E CA11 CX3CL1 SLC1A2 PITX2
ICAM1 HHIP PKNOX1 NOTCH4 TXNIP INSRR TSHZ1 LRP5 SREBF1 DRD2 TCEA1 CHRNA7 ATP7A EGFR GSK3B MAPT TLR2 LRP10 GAP43 SMCP MRGPRX4 PLEKHG5 PLAU CCL2 NDUFS3
MTR IL6 RBM8A ESR1 RBP4 MAPK3 LPL TNF OLFM1 CREB1 CEACAM5 LIMK1 UBE2Z DLD SYP UBQLN2 YWHAE REM1 DAG1 BCL2A1 GDNF CSF3 EDAR ITIH4 SOD2
ACE MAP2 TSPO AGTR2 JAG1 BDNF TAOK2 CDKN1A SLC6A3 LRP8 SELE ABI3 GLS SNCG GH1 ACOT7 EDN1 CBLIF GHR BAX SPG21 AGER DST NPTX2 FASTKD2
PLA2G7 SDHB TMEM106B CR1 ATF7IP ADAMTS13 ATG5 BCL2 GCA HHEX DNMT1 TPSG1 CASP3 ANKK1 SARDH IAPP NCSTN DHDDS KNG1 WASF2 VCAM1 CTSF SMUG1 REN IL1RN
ACTB GRAP2 CALM1 SST ATXN2 LRP2 LAMC2 CSMD2 NECTIN2 PICALM GBA1 THBS1 DSC3 DYM ADSL IL1A CHMP2B GPRC6A NAA50 GCG PCSK9 AKAP6 PPARA CERS1 SLC18A3
HTR6 NR3C1 SHBG IL22 NINJ2 IL1B

Link: https://www.disgenet.org/browser/0/1/0/C0011265
